Organism: Homo sapiens
Source: CellMarker 2.0
Tissue: Fetal gonad
Condition: normal

Marker genes (228):
- ABCA10: single-cell sequencing (PMID 28457750)
- ABLIM1: single-cell sequencing (PMID 28457750)
- ADAMTS1: single-cell sequencing (PMID 28457750)
- ADD3: single-cell sequencing (PMID 28457750)
- AK1: single-cell sequencing (PMID 28457750)
- ALDH1A3 (aldehyde dehydrogenase 1 family member A3): single-cell sequencing (PMID 28457750)
- ANGPT2 (angiopoietin 2): single-cell sequencing (PMID 28457750)
- ANGPTL1: single-cell sequencing (PMID 28457750)
- ARHGAP28: single-cell sequencing (PMID 28457750)
- ARX: single-cell sequencing (PMID 28457750)
- BCHE: single-cell sequencing (PMID 28457750)
- BGN: single-cell sequencing (PMID 28457750)
- BICC1: single-cell sequencing (PMID 28457750)
- C1QTNF7: single-cell sequencing (PMID 28457750)
- C1R: single-cell sequencing (PMID 28457750)
- C1S: single-cell sequencing (PMID 28457750)
- C7: single-cell sequencing (PMID 28457750)
- CALD1: single-cell sequencing (PMID 28457750)
- CALU: single-cell sequencing (PMID 28457750)
- CCDC102B (coiled-coil domain containing 102B): single-cell sequencing (PMID 28457750)
- CCND3: single-cell sequencing (PMID 28457750)
- CDC42EP1: single-cell sequencing (PMID 28457750)
- CDH11: single-cell sequencing (PMID 28457750)
- CERCAM: single-cell sequencing (PMID 28457750)
- CFH: single-cell sequencing (PMID 28457750)
- CHSY1: single-cell sequencing (PMID 28457750)
- CLEC11A (C-type lectin domain containing 11A): single-cell sequencing (PMID 28457750)
- CNN3: single-cell sequencing (PMID 28457750)
- COL14A1: single-cell sequencing (PMID 28457750)
- COL15A1: single-cell sequencing (PMID 28457750)
- COL1A1: single-cell sequencing (PMID 28457750)
- COL3A1: single-cell sequencing (PMID 28457750)
- COL4A5: single-cell sequencing (PMID 28457750)
- COL5A1: single-cell sequencing (PMID 28457750)
- COL5A2: single-cell sequencing (PMID 28457750)
- COL6A1: single-cell sequencing (PMID 28457750)
- COL6A2: single-cell sequencing (PMID 28457750)
- COLEC11: single-cell sequencing (PMID 28457750)
- CPXM1: single-cell sequencing (PMID 28457750)
- CRABP2: single-cell sequencing (PMID 28457750)
- CRISPLD2: single-cell sequencing (PMID 28457750)
- CRTAP: single-cell sequencing (PMID 28457750)
- CTSC: single-cell sequencing (PMID 28457750)
- CXCL12: single-cell sequencing (PMID 28457750)
- CYBRD1: single-cell sequencing (PMID 28457750)
- CYP1B1: single-cell sequencing (PMID 28457750)
- DCN: single-cell sequencing (PMID 28457750)
- DLC1: single-cell sequencing (PMID 28457750)
- DLK1: single-cell sequencing (PMID 28457750)
- EBF1: single-cell sequencing (PMID 28457750)
- EDNRA: single-cell sequencing (PMID 28457750)
- EDNRB: single-cell sequencing (PMID 28457750)
- EEF1A1 (eukaryotic translation elongation factor 1 alpha 1): single-cell sequencing (PMID 28457750)
- EEF1G: single-cell sequencing (PMID 28457750)
- EFEMP2: single-cell sequencing (PMID 28457750)
- EGFLAM: single-cell sequencing (PMID 28457750)
- EHD2: single-cell sequencing (PMID 28457750)
- ELN (elastin): single-cell sequencing (PMID 28457750)
- EMP2: single-cell sequencing (PMID 28457750)
- ENC1: single-cell sequencing (PMID 28457750)
- ENG: single-cell sequencing (PMID 28457750)
- F10: single-cell sequencing (PMID 28457750)
- FAM114A1: single-cell sequencing (PMID 28457750)
- FBLIM1: single-cell sequencing (PMID 28457750)
- FBN1: single-cell sequencing (PMID 28457750)
- FBN2: single-cell sequencing (PMID 28457750)
- FBXO17: single-cell sequencing (PMID 28457750)
- FCGRT: single-cell sequencing (PMID 28457750)
- FKBP7 (FKBP prolyl isomerase 7): single-cell sequencing (PMID 28457750)
- FLRT2: single-cell sequencing (PMID 28457750)
- FSTL1: single-cell sequencing (PMID 28457750)
- FSTL5: single-cell sequencing (PMID 28457750)
- FXYD1: single-cell sequencing (PMID 28457750)
- FXYD6: single-cell sequencing (PMID 28457750)
- GAS5: single-cell sequencing (PMID 28457750)
- GCSH: single-cell sequencing (PMID 28457750)
- GLT8D2: single-cell sequencing (PMID 28457750)
- GOLIM4: single-cell sequencing (PMID 28457750)
- GPC3: single-cell sequencing (PMID 28457750)
- GSTM2: single-cell sequencing (PMID 28457750)
- GSTM5: single-cell sequencing (PMID 28457750)
- GULP1: single-cell sequencing (PMID 28457750)
- HIF3A: single-cell sequencing (PMID 28457750)
- HNRNPA1: single-cell sequencing (PMID 28457750)
- HOXD8: single-cell sequencing (PMID 28457750)
- HSPB6: single-cell sequencing (PMID 28457750)
- HTRA3: single-cell sequencing (PMID 28457750)
- IFI16: single-cell sequencing (PMID 28457750)
- IGF1: single-cell sequencing (PMID 28457750)
- IGFBP4: single-cell sequencing (PMID 28457750)
- IGFBP5: single-cell sequencing (PMID 28457750)
- INHBA: single-cell sequencing (PMID 28457750)
- INSIG1: single-cell sequencing (PMID 28457750)
- ISLR: single-cell sequencing (PMID 28457750)
- ITGA11: single-cell sequencing (PMID 28457750)
- ITM2C: single-cell sequencing (PMID 28457750)
- KANK2: single-cell sequencing (PMID 28457750)
- KDELR2: single-cell sequencing (PMID 28457750)
- LAMA2: single-cell sequencing (PMID 28457750)
- LHFPL2: single-cell sequencing (PMID 28457750)
- LHFPL6: reported as LHFP; single-cell sequencing (PMID 28457750)
- LHX9: single-cell sequencing (PMID 28457750)
- LIFR: single-cell sequencing (PMID 28457750)
- LITAF: single-cell sequencing (PMID 28457750)
- LOXL2: single-cell sequencing (PMID 28457750)
- LRRC17: single-cell sequencing (PMID 28457750)
- LRRN3: single-cell sequencing (PMID 28457750)
- LSAMP: single-cell sequencing (PMID 28457750)
- LTBP4: single-cell sequencing (PMID 28457750)
- MATN2: single-cell sequencing (PMID 28457750)
- MCTP2: single-cell sequencing (PMID 28457750)
- MDK: single-cell sequencing (PMID 28457750)
- MEG3: single-cell sequencing (PMID 28457750)
- MEST: single-cell sequencing (PMID 28457750)
- MFAP2: single-cell sequencing (PMID 28457750)
- MFAP4: single-cell sequencing (PMID 28457750)
- MMP2: single-cell sequencing (PMID 28457750)
- MRC2: single-cell sequencing (PMID 28457750)
- MSC: single-cell sequencing (PMID 28457750)
- MSC-AS1: single-cell sequencing (PMID 28457750)
- MXRA8 (matrix remodeling associated 8): single-cell sequencing (PMID 28457750)
- MYADM: single-cell sequencing (PMID 28457750)
- NDRG2: single-cell sequencing (PMID 28457750)
- NEFL: single-cell sequencing (PMID 28457750)
- NEGR1: single-cell sequencing (PMID 28457750)
- NID1: single-cell sequencing (PMID 28457750)
- NLGN1: single-cell sequencing (PMID 28457750)
- NPM1: single-cell sequencing (PMID 28457750)
- NR2F2: single-cell sequencing (PMID 28457750)
- NR2F2-AS1: single-cell sequencing (PMID 28457750)
- NRK (Nik related kinase): single-cell sequencing (PMID 28457750)
- NRP1: single-cell sequencing (PMID 28457750)
- OGN: single-cell sequencing (PMID 28457750)
- OLFML1: single-cell sequencing (PMID 28457750)
- OLFML3: single-cell sequencing (PMID 28457750)
- OSR1: single-cell sequencing (PMID 28457750)
- OSR2: single-cell sequencing (PMID 28457750)
- PCDH18: single-cell sequencing (PMID 28457750)
- PCDH9: single-cell sequencing (PMID 28457750)
- PDE5A: single-cell sequencing (PMID 28457750)
- PDGFRA (platelet derived growth factor receptor alpha): single-cell sequencing (PMID 28457750)
- PDGFRB: single-cell sequencing (PMID 28457750)
- PHLDA1: single-cell sequencing (PMID 28457750)
- PKDCC: single-cell sequencing (PMID 28457750)
- PLA2G5 (phospholipase A2 group V): single-cell sequencing (PMID 28457750)
- PLAC1: single-cell sequencing (PMID 28457750)
- PLAC9: single-cell sequencing (PMID 28457750)
- PLAGL1 (PLAG1 like zinc finger 1): single-cell sequencing (PMID 28457750)
- PLIN2: single-cell sequencing (PMID 28457750)
- PLOD1: single-cell sequencing (PMID 28457750)
- PLPP3: reported as PPAP2B; single-cell sequencing (PMID 28457750)
- PMP22: single-cell sequencing (PMID 28457750)
- POSTN: single-cell sequencing (PMID 28457750)
- PPFIA2: single-cell sequencing (PMID 28457750)
- PPP1R12A: single-cell sequencing (PMID 28457750)
- PTCH1 (patched 1): single-cell sequencing (PMID 28457750)
- PTCH2: single-cell sequencing (PMID 28457750)
- PXDN (peroxidasin): single-cell sequencing (PMID 28457750)
- RAB34: single-cell sequencing (PMID 28457750)
- RARRES2: single-cell sequencing (PMID 28457750)
- RBFOX2: single-cell sequencing (PMID 28457750)
- RBMS3: single-cell sequencing (PMID 28457750)
- RCN1: single-cell sequencing (PMID 28457750)
- RCN3: single-cell sequencing (PMID 28457750)
- RIMS2: single-cell sequencing (PMID 28457750)
- RND3: single-cell sequencing (PMID 28457750)
- RNF24: single-cell sequencing (PMID 28457750)
- RPL10: single-cell sequencing (PMID 28457750)
- RPL10A: single-cell sequencing (PMID 28457750)
- RPL12: single-cell sequencing (PMID 28457750)
- RPL13: single-cell sequencing (PMID 28457750)
- RPL13A: single-cell sequencing (PMID 28457750)
- RPL15: single-cell sequencing (PMID 28457750)
- RPL18A: single-cell sequencing (PMID 28457750)
- RPL22: single-cell sequencing (PMID 28457750)
- RPL23: single-cell sequencing (PMID 28457750)
- RPL24: single-cell sequencing (PMID 28457750)
- RPL31: single-cell sequencing (PMID 28457750)
- RPL34: single-cell sequencing (PMID 28457750)
- RPL5: single-cell sequencing (PMID 28457750)
- RPL6: single-cell sequencing (PMID 28457750)
- RPL7: single-cell sequencing (PMID 28457750)
- RPL8: single-cell sequencing (PMID 28457750)
- RPL9: single-cell sequencing (PMID 28457750)
- RPLP0 (ribosomal protein lateral stalk subunit P0): single-cell sequencing (PMID 28457750)
- RPS12: single-cell sequencing (PMID 28457750)
- RPS18: single-cell sequencing (PMID 28457750)
- RPS19: single-cell sequencing (PMID 28457750)
- RPS23 (ribosomal protein S23): single-cell sequencing (PMID 28457750)
- RPS24: single-cell sequencing (PMID 28457750)
- RPS27A: single-cell sequencing (PMID 28457750)
- RPS3A: single-cell sequencing (PMID 28457750)
- RPS5: single-cell sequencing (PMID 28457750)
- RPS6: single-cell sequencing (PMID 28457750)
- RPS7 (ribosomal protein S7): single-cell sequencing (PMID 28457750)
- SCG5: single-cell sequencing (PMID 28457750)
- SCN2A: single-cell sequencing (PMID 28457750)
- SELENOM (selenoprotein M): reported as SELM; single-cell sequencing (PMID 28457750)
- SELENOW: reported as SEPW1; single-cell sequencing (PMID 28457750)
- SEMA5A: single-cell sequencing (PMID 28457750)
- SEP11: single-cell sequencing (PMID 28457750)
- SERPINE2: single-cell sequencing (PMID 28457750)
- SERPINH1: single-cell sequencing (PMID 28457750)
- SMOC2: single-cell sequencing (PMID 28457750)
- SNAI2 (snail family transcriptional repressor 2): single-cell sequencing (PMID 28457750)
- SNHG32: reported as C6orf48; single-cell sequencing (PMID 28457750)
- SPARCL1: single-cell sequencing (PMID 28457750)
- SPATS2L: single-cell sequencing (PMID 28457750)
- SRPX (sushi repeat containing protein X-linked): single-cell sequencing (PMID 28457750)
- SSBP2: single-cell sequencing (PMID 28457750)
- STC1: single-cell sequencing (PMID 28457750)
- SULF1: single-cell sequencing (PMID 28457750)
- SYT1: single-cell sequencing (PMID 28457750)
- TCF21: single-cell sequencing (PMID 28457750)
- TCIM: reported as C8orf4; single-cell sequencing (PMID 28457750)
- TFPI: single-cell sequencing (PMID 28457750)
- THY1: single-cell sequencing (PMID 28457750)
- TIMP3: single-cell sequencing (PMID 28457750)
- TMEM98: single-cell sequencing (PMID 28457750)
- TMSB4X: single-cell sequencing (PMID 28457750)
- TPM1: single-cell sequencing (PMID 28457750)
- TPM2: single-cell sequencing (PMID 28457750)
- TSC22D3: single-cell sequencing (PMID 28457750)
- TSHZ2: single-cell sequencing (PMID 28457750)
- VIM: single-cell sequencing (PMID 28457750)
- WNT5A: single-cell sequencing (PMID 28457750)
- ZFP36L1: single-cell sequencing (PMID 28457750)
- ZFP36L2: single-cell sequencing (PMID 28457750)

Cell type: Leydig precursor cell, Fetal gonad
Papers: Single-Cell RNA-Seq Analysis Maps Development of Human Germline Cells and Gonadal Niche Interactions. Cell stem cell 2017 (PMID 28457750)
